Organism: Mus musculus
Source: Gene Ontology annotations
Aspect: biological process
Evidence codes: IBA biological aspect of ancestor; IDA direct assay; IEA electronic annotation; IMP mutant phenotype; ISO sequence orthology; ISS sequence or structural similarity

Genes annotated directly (18):
- Ccl21b (C-C motif chemokine ligand 21B (leucine)): acts upstream of or within, ISO PMID:9300671
- Ccl3 (C-C motif chemokine ligand 3): involved in, ISO; IEA
- Ccr1 (C-C motif chemokine receptor 1): acts upstream of or within, IDA PMID:7594543; IMP PMID:9166425
- Cnr2 (cannabinoid receptor 2): acts upstream of or within, IDA PMID:25348153
- Coro1a (coronin, actin binding protein 1A): acts upstream of or within, IMP (results in movement of epithelial cell of pancreas) PMID:16902139
- Cx3cr1 (C-X3-C motif chemokine receptor 1): involved in, IMP PMID:16675847
- Cxcl17 (C-X-C motif chemokine ligand 17): involved in, IEA; ISO
- Cxcl2 (C-X-C motif chemokine ligand 2): involved in, ISO; IEA
- Cxcr5 (C-X-C motif chemokine receptor 5): acts upstream of or within, IDA PMID:25348153
- Gpr183 (G protein-coupled receptor 183): acts upstream of or within, IDA PMID:25348153 | involved in, IBA; IEA; ISO
- Gpr25 (G protein-coupled receptor 25): involved in, ISS; IEA; ISO
- Il16 (interleukin 16): acts upstream of or within, IDA PMID:9637508
- Lyst (lysosomal trafficking regulator): acts upstream of or within, IMP (results in movement of granulocyte) PMID:4589319
- Pf4 (platelet factor 4): involved in, ISS
- Ppia (peptidylprolyl isomerase A): involved in, ISS; ISO
- S100a9 (S100 calcium binding protein A9 (calgranulin B)): acts upstream of or within, IMP PMID:12529407
- S1pr1 (sphingosine-1-phosphate receptor 1): acts upstream of or within, IDA PMID:25348153
- Sbds (SBDS ribosome maturation factor): involved in, IEA; ISO

Genes annotated directly: involved in, ISO (6):
Ptafr C3 Ccl4 Cklf Hc AI182371

Further genes annotated to more specific terms (119):
Adam8, Alox5, Ano6, Anxa1, Arhgef5, Bsg, C5ar1, Calca, Ccl1, Ccl11, Ccl12, Ccl19, Ccl2, Ccl21a, Ccl21c, Ccl22, Ccl24, Ccl25, Ccl26, Ccl27a, Ccl28, Ccl5, Ccl7, Ccl8, Ccr1l1,
Ccr2, Ccr3, Ccr7, Ch25h, Chga, Coro1c, Csf3r, Ctsg, Cx3cl1, Cxadr, Cxcl1, Cxcl10, Cxcl12, Cxcl13, Cxcl15, Cxcl16, Cxcl3, Cxcl5, Cxcl9, Cxcr1, Cxcr2, Cxcr3, Cyp7b1, Dpep1, Edn2,
Edn3, Ednrb, Fcer1g, Fcgr3, Ffar2, Flt1, Gas6, Gbf1, Gm5849, Gpr15lg, Gpr35, Hsd3b7, Ifng, Il17b, Il17ra, Il17rc, Il1b, Itga1, Itga9, Itgam, Itgb2, Itgb2l, Jaml, Kit, Lbp,
Lgals3, Mdk, Mmp2, Mmp9, Msmp, Myo9b, Ninj1, Nup85, Pde4b, Pde4d, Pdgfb, Pik3ca, Pikfyve, Plec, Ppib, Prex1, Prkca, Ptn, Ptpro, Rac1, Retnlg, Rpl13a, Rps19, S100a8, Scg2,
Slamf1, Slamf8, Slamf9, Slc12a2, Slc37a4, Spp1, Srp54a, Syk, Tafa4, Tgfb2, Tnfsf11, Trem1, Trem3, Trpm2, Trpm4, Vav1, Vav3, Vegfa, Xcl1

GO term: leukocyte chemotaxis
The movement of a leukocyte in response to an external stimulus.
Identifier: GO:0030595
Synonyms: immune cell chemotaxis; leucocyte chemotaxis
Parent terms: is a leukocyte migration; is a cell chemotaxis
Child terms with annotated genes: leukocyte chemotaxis involved in inflammatory response (8); dendritic cell chemotaxis (11); monocyte chemotaxis (20); mast cell chemotaxis (5); macrophage chemotaxis (18); lymphocyte chemotaxis (26); granulocyte chemotaxis (80)
